Organism: Homo sapiens
Source: Rat Genome Database disease ontology annotations
Evidence codes: IAGP association of genotype and phenotype; IEP expression pattern

Genes annotated directly (3):
- KIR3DS1 (killer cell immunoglobulin like receptor, three Ig domains and short cytoplasmic tail 1): ameliorates, IAGP PMID:25253288
- REN (renin): IEP PMID:29752343
- IL32 (interleukin 32): exacerbates, IEP PMID:23402302

Disease: human cytomegalovirus infection
A viral infectious disease that has material basis in Human betaherpesvirus 5 (Cytomegalovirus humanbeta5).
Identifier: DOID:0080827
Parent terms: is a Cytomegalovirus Infections
